Organism: Macaca mulatta
Source: Gene Ontology annotations
Aspect: biological process
Evidence codes: IBA biological aspect of ancestor; IEA electronic annotation

Genes annotated directly (2):
- AMH (anti-Mullerian hormone): involved in, IBA; IEA
- LHFPL2 (LHFPL tetraspan subfamily member 2): involved in, IEA

Further genes annotated to more specific terms (50):
A0A1D5QP04, DNAAF11, LOC713573, LOC114679594, LHCGR, WT1, KIT, A0A5F7ZIX6, TEX19, ADAM2, NR0B1, LOC709999, ADAM1, GATA3, RARA, REN, GATA1, WNT4, LOC711440, ADAM18, ACE, TFAP2C, ZFP42, NKX3-1, ADAM29,
WNT2B, KITLG, AR, FSHR, WNT5A, SRD5A2, ADAM20, GJA1, NR5A1, ADGRG1, LRP2, ADAM30, C18H18orf63, ING2, SRD5A1, SIX4, COL9A3, TGFB2, LOC713632, SOX9, GATA4, INHBA, FGF9, ADAM21, GATA6

GO term: development of primary male sexual characteristics
The process whose specific outcome is the progression of the primary male sexual characteristics over time, from their formation to the mature structures. The primary male sexual characteristics are the testes, and they develop in response to sex hormone secretion.
Identifier: GO:0046546
Parent terms: is a development of primary sexual characteristics; part of male sex differentiation
Child terms with annotated genes: male gonad development (51)
